Organism: Homo sapiens
Source: singleCellBase
Tissue: Retina

Markers, PMID 31075224 (1):
- RGS5 (regulator of G protein signaling 5)

Markers, PMID 31712411 (1):
- ACTA2 (actin alpha 2, smooth muscle)

Markers, PMID 32085662 (1):
- VWF (von Willebrand factor)

Cell type: Pericytes, Retina
Papers: Molecular characterization of foveal versus peripheral human retina by single-cell RNA sequencing | Single-cell transcriptomics of the Human retinal pigment epithelium and choroid in health and macular degeneration | Using Transcriptomic Analysis to Assess Double-Strand Break Repair Activity: Towards Precise in Vivo Genome Editing
